Organism: Homo sapiens
Source: miEAA, miRPathDB GO Biological process mature

microRNAs (1):
- hsa-miR-181a-5p

microRNA set: sympathetic ganglion development
